# Regulatory T(Treg) cell, Intestine, Colorectal Cancer

Organism: Homo sapiens
Source: CellMarker 2.0
Tissue: Intestine
Condition: Colorectal Cancer

Marker genes (5):
- RORC (RAR related orphan receptor C): experiment (PMID 35192548)
- FOXP3 (forkhead box P3): experiment (PMID 34732839, 35192548)
- CD3: experiment (PMID 34732839)
- IL17A (interleukin 17A): reported as IL17; experiment (PMID 35192548)
- CD4 (CD4 molecule): experiment (PMID 34732839)

Cell Ontology: CL:0000815
Papers: Stratification of chemotherapy-treated stage III colorectal cancer patients using multiplexed imaging and single-cell analysis of T-cell populations. Modern pathology : an official journal of the United States and Canadian Academy 2021 (PMID 34732839) | Multiplexed single-cell analysis reveals prognostic and nonprognostic T cell types in human colorectal cancer. JCI insight 2022 (PMID 35192548)
